Organism: Homo sapiens
Source: Enrichr library Orphanet Augmented 2021
Set type: genes associated with a disease
Resource: http://www.orphadata.org/

Genes (104):
- SPATA6L (spermatogenesis associated 6 like)
- FCGBP (Fc gamma binding protein)
- SLC52A1 (solute carrier family 52 member 1)
- CYP4B1 (cytochrome P450 family 4 subfamily B member 1)
- GPX2 (glutathione peroxidase 2)
- TMEM45B (transmembrane protein 45B)
- ATP10B (ATPase phospholipid transporting 10B (putative))
- MACC1 (MET transcriptional regulator MACC1)
- PLEKHS1 (pleckstrin homology domain containing S1)
- DUOX1 (dual oxidase 1)
- CCL28 (C-C motif chemokine ligand 28)
- MARVELD3 (MARVEL domain containing 3)
- PIGR (polymeric immunoglobulin receptor)
- SLC44A4 (solute carrier family 44 member 4)
- MAPK13 (mitogen-activated protein kinase 13)
- KLK11 (kallikrein related peptidase 11)
- BICDL2 (BICD family like cargo adaptor 2)
- GSDMB (gasdermin B)
- B3GNT6 (UDP-GlcNAc:betaGal beta-1,3-N-acetylglucosaminyltransferase 6)
- SLC28A2 (solute carrier family 28 member 2)
- MUC17 (mucin 17, cell surface associated)
- SMIM5 (small integral membrane protein 5)
- ACKR2 (atypical chemokine receptor 2)
- RASSF6 (Ras association domain family member 6)
- CYP2B7P (cytochrome P450 family 2 subfamily B member 7, pseudogene)
- FAM3B (FAM3 metabolism regulating signaling molecule B)
- CCDC125 (coiled-coil domain containing 125)
- TNFSF10 (TNF superfamily member 10)
- CXCL17 (C-X-C motif chemokine ligand 17)
- SLC15A1 (solute carrier family 15 member 1)
- NCMAP (non-compact myelin associated protein)
- GCNT3 (glucosaminyl (N-acetyl) transferase 3, mucin type)
- CFTR (CF transmembrane conductance regulator)
- SLC5A5 (solute carrier family 5 member 5)
- SMIM31 (small integral membrane protein 31)
- CEACAM5 (CEA cell adhesion molecule 5)
- TMC5 (transmembrane channel like 5)
- TMPRSS4 (transmembrane serine protease 4)
- FABP2 (fatty acid binding protein 2)
- FRK (fyn related Src family tyrosine kinase)
- SLC5A1 (solute carrier family 5 member 1)
- CASP10 (caspase 10)
- FUT3 (fucosyltransferase 3 (Lewis blood group))
- CEACAM7 (CEA cell adhesion molecule 7)
- TMEM238L (transmembrane protein 238 like)
- BNIP5 (BCL2 interacting protein 5)
- TMPRSS2 (transmembrane serine protease 2)
- BCL2L15 (BCL2 like 15)
- CAPN8 (calpain 8)
- STEAP4 (STEAP4 metalloreductase)
- SLC5A8 (solute carrier family 5 member 8)
- TG (thyroglobulin)
- TTC22 (tetratricopeptide repeat domain 22)
- TRIM31 (tripartite motif containing 31)
- ADGRF1 (adhesion G protein-coupled receptor F1)
- ST6GALNAC1 (ST6 N-acetylgalactosaminide alpha-2,6-sialyltransferase 1)
- ELF3 (E74 like ETS transcription factor 3)
- RORC (RAR related orphan receptor C)
- SH2D3A (SH2 domain containing 3A)
- TMC4 (transmembrane channel like 4)
- PLA2G4F (phospholipase A2 group IVF)
- DUOXA1 (dual oxidase maturation factor 1)
- FUT6 (fucosyltransferase 6)
- DAPK2 (death associated protein kinase 2)
- AC069513
- LCN2 (lipocalin 2)
- IYD (iodotyrosine deiodinase)
- PRRG4 (proline rich and Gla domain 4)
- CYP3A5 (cytochrome P450 family 3 subfamily A member 5)
- SLC6A14 (solute carrier family 6 member 14)
- CLCA4 (chloride channel accessory 4)
- ILDR1 (immunoglobulin like domain containing receptor 1)
- ABO (ABO, alpha 1-3-N-acetylgalactosaminyltransferase and alpha 1-3-galactosyltransferase)
- FAM3D (FAM3 metabolism regulating signaling molecule D)
- SACK1F (scaffolding CK1 anchoring protein F)
- CFLAR (CASP8 and FADD like apoptosis regulator)
- SYTL1 (synaptotagmin like 1)
- TPO (thyroid peroxidase)
- CATSPERB (catsper channel auxiliary subunit beta)
- CEACAM6 (CEA cell adhesion molecule 6)
- MUC2 (mucin 2, oligomeric mucus/gel-forming)
- GGT6 (gamma-glutamyltransferase 6)
- POF1B (POF1B actin binding protein)
- DUOX2 (dual oxidase 2)
- HSD17B2 (hydroxysteroid 17-beta dehydrogenase 2)
- CEACAM1 (CEA cell adhesion molecule 1)
- SACK1E (scaffolding CK1 anchoring protein E)
- DNAH3 (dynein axonemal heavy chain 3)
- ERN2 (endoplasmic reticulum to nucleus signaling 2)
- CYP4F12 (cytochrome P450 family 4 subfamily F member 12)
- MROH3P (maestro heat like repeat family member 3, pseudogene)
- MUC20 (mucin 20, cell surface associated)
- BCL2L14 (BCL2 like 14)
- ACOT11 (acyl-CoA thioesterase 11)
- CHP2 (calcineurin like EF-hand protein 2)
- MAB21L4 (mab-21 like 4)
- FUT2 (fucosyltransferase 2 (H blood group))
- ARHGEF38 (Rho guanine nucleotide exchange factor 38)
- SLC6A20 (solute carrier family 6 member 20)
- AGR3 (anterior gradient 3, protein disulphide isomerase family member)
- LIPH (lipase H)
- DUOXA2 (dual oxidase maturation factor 2)
- MUC4 (mucin 4, cell surface associated)
- PROM2 (prominin 2)

Gene list: Familial thyroid dyshormonogenesis ORPHA:95716
